Gene set: SORBS2
Species: Homo sapiens
Database: Harmonizome dataset Pathway Commons Protein-Protein Interactions
Description: sorbin and SH3 domain containing 2. Arg and c-Abl represent the mammalian members of the Abelson family of non-receptor protein-tyrosine kinases. They interact with the Arg/Abl binding proteins via the SH3 domains present in the carboxy end of the latter group of proteins. This gene encodes the sorbin and SH3 domain containing 2 protein. It has three C-terminal SH3 domains and an N-terminal sorbin homology (SoHo) domain that interacts with lipid raft proteins. The subcellular localization of this protein in epithelial and cardiac muscle cells suggests that it functions as an adapter protein to assemble signaling complexes in stress fibers, and that it is a potential link between Abl family kinases and the actin cytoskeleton. Alternative splicing results in multiple transcript variants encoding different isoforms. [provided by RefSeq, Jul 2008] (NCBI Entrez Gene Database, 8470)
Link: http://www.ncbi.nlm.nih.gov/gene/8470
Set type: interacting protein
Association: protein-protein associations from low-throughput or high-throughput protein-protein interaction data
Measurement: association by data aggregation

Genes (169):
ABL1, ABL2, ABLIM1, ACTN1, ADAM15, AFDN, AGAP3, AKT1, AKT2, AMPD2, ARAF, ARHGEF2, BAD, BAG3, BAIAP2, BLTP3B, BRAF, CAMKK1, CBL, CCDC6, CDC25C, CDC42EP1, CDK16, CDK17, CDK18,
CEP170, CEP170B, CLASP1, CLASP2, CRTC2, CRTC3, CYFIP2, CYLD, DDX6, DENND1A, DENND4A, DENND4C, DLGAP1, DLGAP2, DLGAP4, DMTN, DOCK11, EDC3, EGFR, EIF4E2, EPB41L3, EXO1, FLOT1, FOXO3, GAPVD1,
GARRE1, GIGYF1, GIGYF2, GRIP1, HDAC4, HDAC5, HDAC7, HGS, IRS2, IRS4, KIAA0930, KIAA1671, KIF1B, KIF1C, KLC2, KLC4, KSR1, LARP1, LIMA1, LMO7, LUZP1, MAP2K1, MAP2K2, MAP3K2, MARK1,
MARK2, MARK3, MAST2, MBP, MDM2, MTMR12, MTREX, NADK, NAV1, NCK1, NCK2, NCKAP1, NCKIPSD, NELFA, NELFB, NF1, NR1H2, PAK1, PAK2, PAK4, PALLD, PARP8, PFKFB2, PHLDB2, PI4KB,
PIK3C2A, PKM, PKP2, PLEKHA5, PLEKHA7, PPFIA1, PPFIBP1, PPM1H, PPP2R5D, PTK2B, PTPN12, PTPN13, PTPN14, PUM1, R3HDM1, R3HDM2, RAB11FIP1, RAB11FIP2, RAF1, RALGPS2, RAPGEF6, RASAL2, REEP4, RICTOR, RTKN,
SACK1B, SAMD4A, SAMD4B, SEMA6A, SFN, SH3PXD2A, SH3RF1, SH3RF3, SHKBP1, SHROOM3, SIPA1L3, SORBS1, SRGAP2, STAM, STK3, SUZ12, SYNJ1, TANC2, TBC1D1, TBC1D22A, TBC1D22B, TBC1D4, TBC1D5, TP53BP2, TPD52L1,
TRAF4, TRIM32, TSC2, TTC28, USP54, USP8, VCL, VIPAS39, VPS33B, WASF1, WNK1, YWHAB, YWHAE, YWHAG, YWHAH, YWHAQ, YWHAZ, ZCCHC8, ZFP36L2
